regulation of mitotic spindle assembly
Saccharomyces cerevisiae S288C, Gene Ontology annotations

Any process that modulates the frequency, rate or extent of mitotic spindle assembly.

Identifier: GO:1901673
Synonyms: regulation of spindle assembly involved in mitosis
Parent terms: is a regulation of mitotic spindle organization; is a regulation of spindle assembly
Regulates: regulates mitotic spindle assembly
Aspect: biological process
Evidence codes: IBA biological aspect of ancestor; IGI genetic interaction; IMP mutant phenotype

Genes annotated directly (5):
- IPL1 (aurora kinase): involved in, IMP PMID:24386320
- SRM1 (Ran guanyl-nucleotide exchange factor): involved in, IBA
- CLB3 (B-type cyclin CLB3): involved in, IGI with CLB4 PMID:8319908; IGI with CLB5 PMID:8319908
- CLB5 (B-type cyclin CLB5): involved in, IGI with CLB3 PMID:8319908; IGI with CLB4 PMID:8319908
- CLB4 (B-type cyclin CLB4): involved in, IGI with CLB3 PMID:8319908; IGI with CLB5 PMID:8319908
